Organism: Homo sapiens
Source: Harmonizome dataset GO Molecular Function Annotations 2023
Set type: molecular function
Association: gene-molecular function associations from curated gene annotations
Measurement: association by literature curation

Genes (8):
COLEC11 FUOM ASGR2 CLEC10A CLEC17A ACR SELP ASGR1

Gene set: fucose binding
Interacting selectively and non-covalently with fucose, the pentose 6-deoxygalactose. (Gene Ontology, GO_0042806)
Link: http://amigo.geneontology.org/amigo/term/GO:0042806
